Organism: Mus musculus
Source: singleCellBase
Tissue: Brain

Markers, PMID 29513653 (1):
Nkx2-1

Cell type: Medial ganglionic eminences, Brain
Papers: Developmental diversification of cortical inhibitory interneurons
